Gene set: Adult Subependymal Giant Cell Astrocytoma
Species: Homo sapiens
Database: Harmonizome dataset DisGeNET Gene-Disease Associations
Link: https://www.disgenet.org/browser/0/1/0/C1832033
Set type: disease
Association: gene-disease associations curated from genetic association studies
Measurement: genetic association by data aggregation from genome-wide association and other genetic association studies

Genes (14):
- ANXA6 (annexin A6)
- ATRX (ATRX chromatin remodeler)
- CDK1 (cyclin dependent kinase 1)
- DCX (doublecortin)
- DPYSL3 (dihydropyrimidinase like 3)
- MTOR (mechanistic target of rapamycin kinase)
- MYC (MYC proto-oncogene, bHLH transcription factor)
- NKX2-1 (NK2 homeobox 1)
- SLC12A3 (solute carrier family 12 member 3)
- TESC (tescalcin)
- TP53 (tumor protein p53)
- TSC1 (TSC complex subunit 1)
- TSC2 (TSC complex subunit 2)
- UBASH3B (ubiquitin associated and SH3 domain containing B)
